Transcription factor: GPBP1L1 (GC-rich promoter binding protein 1 like 1)
Species: Homo sapiens
Database: ChEA3 tissue library, colon
Content: genes co-expressed with the factor in samples of this tissue

Co-expressed genes (300):
MYO5B, SH3BGRL2, ATP8B1, RAVER2, CD2AP, XK, KLF3, PPM1A, GPD1L, EPCAM, MBOAT1, CD164, CDS1, MYO1D, PDCD4, NBR1, FBXO34, DSG2, VAV3, FZD5, KRCC1, SLC35D1, TMEM168, ACOX1, DYRK2,
PHKB, EPB41L4B, CTNND1, SLC25A24, ZNF33A, SH3D19, RBM47, CASD1, TLCD4, GUCY2C, VPS36, CRYBG1, AHCYL2, CPT1A, CDH1, DSC2, PWWP2A, LGR4, SUCLG2, ABCD3, C2CD5, GALNT12, PAQR8, HOOK1, GNAQ,
PLS1, HEPH, APPL2, HSD17B11, SOS2, NET1, MCU, SLC9A2, SHROOM3, LNX2, CMTM4, PFKFB2, ATP1B1, MAOA, LRRC1, ZDHHC23, CHP1, AFDN, MYB, ZDHHC3, IQGAP2, TDP2, ESRP1, CDH17, ATP8A1,
CLMN, TM9SF3, PSEN1, UQCRC2, PAFAH2, SLC22A5, NAPEPLD, GALNT7, UGP2, MFSD6, SGK2, OTULINL, PDE8A, RAB11FIP1, GOLM1, MAP7, SATB2, KRT20, CDC50B, SP1, NEO1, WASHC2C, PLEKHH1, NIPAL2, HNF4A,
PAPSS2, MOB3B, MECOM, VSIG10, GOLIM4, PANK1, EEIG2, KBTBD11, AKAP1, FNBP1L, FCHO2, PHLPP2, MMUT, ARFGEF1, KIF13B, DHX32, PADI2, GRAMD4, MTMR11, TRAK1, SEPSECS, PRKAA1, KIAA0232, HADHA, PDCD6IP,
A1CF, SIPA1L2, CNNM4, EDEM3, SLC26A2, ARHGAP44, CDC42SE2, PIK3C2B, TMCC3, PARM1, SLC35A3, TSPAN3, HHLA2, EPS8, SLC41A2, ATP10B, IRF6, CKMT1A, FAM120A, SACM1L, NRIP1, CAST, PKP2, CAT, NR1I2,
MIA2, RPS6KA3, SPG11, LRRC19, LGALS4, LRRC31, CGN, SLC25A46, SCARB2, SACK1B, DOP1B, FARP2, FAM110C, HIGD1A, MIER1, SOWAHB, SLC22A23, CD24, ATP1A1, CAB39, KIF16B, SCP2, DSP, ACSS2, GPA33,
PANK3, EHF, GALNT3, UBR2, RETSAT, AFTPH, CASP7, FRYL, AKAP19, FAR2, CCDC68, KHNYN, PPM1B, PTPRF, DLG3, EFCAB14, SLC67A2, PARP4, CLINT1, CORO2A, TMEM181, SLC35B3, TGOLN2, PAG1, KIAA1671,
NCOA2, MYO1E, ERBB2, BKGD, SLC4A4, PPARG, GAREM1, TFCP2L1, PPARA, USP54, SLC17A4, LIMA1, FASTKD1, ERBB3, HMGCS2, MTUS1, KDM7A, FCGBP, TMEM131, HADH, TMEM87B, C1orf21, MAGI3, ZNF217, CHP2,
PLEKHA6, PGGT1B, SERINC5, DDX17, AKAP9, SLC27A2, ERAP1, GIPC2, GAB1, MAN2A1, CDKN2B, TRAPPC10, POF1B, SYNJ2BP, KMT5B, CIPC, TOX3, TRIM36, ATP11B, ARPIN-AP3S2, MXI1, MAPK13, SMIM14, NDUFS1, ST14,
BECN1, EGLN1, LRRC66, SYTL2, ADCY6, CASK, MYH14, NEURL1B, TPMT, KTN1, KDM4C, MIER3, GCC2, SNX30, MGAT4A, ABHD17C, MYO1A, CLIC5, PLD1, ZFP62, GFPT1, SPPL2A, ANO10, MARVELD3, TPD52,
DNM2, ENPP4, SLC26A3, MACIR, USH1C, RASSF6, GNE, DYNC1LI2, TMEM236, ARFGEF2, ASAP2, CMBL, P2RY1, PREP, TEP1, UBL3, NCOA4, LIPH, CFTR, NR3C2, GOLGA1, SLC46A3, DDX60, PPP1CB, PLCH1
